GO term: protein binding (part 1 of 3)
Species: Schizosaccharomyces pombe
Database: Gene Ontology annotations
Description: Binding to a protein.
Identifier: GO:0005515
Synonyms: protein amino acid binding
Parent terms: is a binding
Child terms with annotated genes: SNARE binding (21); G-protein alpha-subunit binding (1); signaling receptor binding (1); calmodulin binding (9); cytoskeletal protein binding (85); transcription factor binding (10); enzyme binding (97); protein domain specific binding (3); clathrin binding (12); cyclin binding (1); heat shock protein binding (31); translation initiation factor binding (9); ubiquitin-like protein binding (27); histone binding (34); identical protein binding (24); ATP-dependent protein binding (1); phosphatidylinositol 3-kinase binding (1); dynein light chain binding (1); dynein heavy chain binding (2); dynein intermediate chain binding (3); protein dimerization activity (55); cell adhesion molecule binding (2); protein kinase A binding (1); protein-folding chaperone binding (30); phosphoprotein binding (2); misfolded protein binding (4); dynein light intermediate chain binding (1); translation elongation factor binding (1); 14-3-3 protein binding (2); cullin family protein binding (4); modification-dependent protein binding (16)
Aspect: molecular function
Evidence codes: EXP inferred from experiment; IPI physical interaction

Genes annotated directly (769):
- prp5: enables, IPI with cdc5 (occurs in spliceosomal complex) PMID:10409726; IPI with cdc5 (occurs in spliceosomal complex) PMID:11884590
- dma1: enables, IPI with sid4 PMID:12479804; IPI with sid4 PMID:22809626; IPI with dnt1 (happens during mitotic metaphase) PMID:22809626; IPI with dnt1 (happens during mitotic anaphase) PMID:22809626; 2 more
- pof8: enables, IPI with skp1 PMID:15147268; IPI with lsm8 (part of telomerase holoenzyme complex assembly) PMID:33378677
- ecm29: enables, IPI with rpn11 PMID:20838651
- rga7 (Rho-type GTPase-activating protein Rga7): enables, IPI with rng10 PMID:27168121
- smd3: enables, IPI with saf5 PMID:24298023
- tor2: enables, IPI with rhb1 PMID:17121544; IPI with toc1 PMID:18076573; IPI with tel2 PMID:18076573
- mcs2: enables, IPI with skp1 PMID:15555586; IPI with mcs6 PMID:8557037
- snx41 (sorting nexin Snx41): enables, IPI with atg24 PMID:27737912
- med18: enables, IPI with med20 PMID:18310102; IPI with med20 PMID:23123849; IPI with srb6 PMID:23123849; IPI with srb4 PMID:23123849
- rsd1: enables, IPI with usp102 PMID:22064476; IPI with prp11 PMID:22064476
- spc24: enables, IPI with ndc80 PMID:15728720
- dlc1: enables, IPI with kms1 PMID:11907273; IPI with ssm4 PMID:15509865
- mei3: enables, IPI with pat1 PMID:3357510
- tea2: enables, IPI with tip1 PMID:15177031; IPI with mal3 PMID:15177031; IPI with mal3 PMID:15665379; IPI with tip1 PMID:18059460; 2 more
- fra2 (iron-sensor Fra2): enables, IPI with fep1 PMID:24897379; IPI with fep1 (happens during cellular response to iron ion starvation) PMID:24897379; IPI with fep1 (happens during cellular response to iron ion starvation; occurs in nucleus) PMID:24897379; IPI with fep1 (occurs in nucleus) PMID:24897379; 1 more
- for3: enables, IPI with tea4 PMID:15809031
- kms1: enables, IPI with dlc1 PMID:11907273; IPI with get2 PMID:14655046; IPI with ufe1 PMID:14655046; IPI with sad1 PMID:14655046; 2 more
- cdc18: enables, IPI with pop2 PMID:10209119; IPI with UniProtKB:P87060 PMID:10209119; IPI with UniProtKB:P87060 PMID:14970237; IPI with UniProtKB:P87060 PMID:9203581; 1 more
- rps2: enables, IPI with rmt3 PMID:15175657
- pmk1: enables, IPI with pek1 PMID:10591634
- pef1: enables, IPI with clg1 PMID:23874875
- rpn11: enables, IPI with ecm29 PMID:20838651
- red1: enables, IPI with mmi1 PMID:21317872; IPI with pla1 PMID:21317872; IPI with iss10 PMID:23980030; IPI with UniProtKB:O13799 PMID:24210919; 4 more
- usp107: enables, IPI with usp102 PMID:22064476
- rpl2501: enables, IPI with cpc2 PMID:12972434
- pct1: enables, IPI with pct1 PMID:11139608; IPI with cdk9 PMID:12475973; IPI with tup11 PMID:12637515; IPI with tup12 PMID:12637515; 1 more
- pub1: enables, IPI with any1 PMID:24876389
- hhp2: enables, IPI with sre1 PMID:24327658
- csm1: enables, IPI with mde4 PMID:17627824; IPI with mde4 PMID:20723757; IPI with mde4 PMID:20935472; IPI with mis13 PMID:31037469
- rif1: enables, IPI with taz1 PMID:11676925
- pla1: enables, IPI with mmi1 PMID:20512112; IPI with red1 PMID:21317872; IPI with UniProtKB:O13799 PMID:24210919; IPI with red1 PMID:24210919
- slx4: enables, IPI with slx1 PMID:26787556
- clr6: enables, IPI with pst2 (occurs in nucleus) PMID:12773392; IPI with pst2 (occurs in nucleus) PMID:17450151; IPI with UniProtKB:Q09819 PMID:17450151
- reb1: enables, IPI with rpa12 PMID:27035982
- pal1: enables, IPI with kin1 PMID:29249658
- gcn3: enables, IPI with tif211 PMID:26901872; IPI with tif211 PMID:27627185
- rpc25: enables, IPI with rpc17 PMID:21714024
- bqt4 (integral nuclear inner membrane protein Bqt4): enables, IPI with rap1 PMID:22959349; IPI with lem2 PMID:29292846; IPI with lem2 PMID:30462301; IPI with sad1 PMID:30462301; 1 more
- dhc1: enables, IPI with ssm4 PMID:15509865
- slx1: enables, IPI with slx4 PMID:26787556; IPI with pmt3 PMID:26787556
- cut12: enables, IPI with plo1 PMID:12815070; IPI with plo1 PMID:23333317; IPI with dis2 PMID:23333317
- smc6: enables, IPI with smc5 (occurs in Smc5-Smc6 complex) PMID:12966087; IPI with UniProtKB:Q53EK2 (occurs in Smc5-Smc6 complex) PMID:14701739; IPI with smc5 (occurs in Smc5-Smc6 complex) PMID:15331764; IPI with smc5 (occurs in Smc5-Smc6 complex) PMID:15601840; 16 more
- rng9 (protein Rng9): enables, IPI with rng8 PMID:24798735
- rad25 (14-3-3 protein Rad25): enables, IPI with cdc25 PMID:9774107
- gpa2: enables, IPI with gpa2 PMID:15667320; IPI with cyr1 PMID:15831585; IPI with git3 PMID:20139237; IPI with sck1 PMID:24297439
- cdc16: enables, IPI with byr4 PMID:9742395
- lsm2 (U6 snRNP-associated core protein): enables, IPI with lsm3 PMID:22615807
- ips1: enables, IPI with UniProtKB:Q9USP7 PMID:15659644; IPI with UniProtKB:Q9USP7 PMID:15800064
- alp14: enables, IPI with alp7 PMID:14742702; IPI with alp7 (occurs in spindle pole body) PMID:14742702; IPI with alp7 (occurs in spindle pole body) PMID:19696784; IPI with alp7 (occurs in spindle pole body) PMID:23695164; 2 more
- rec15: enables, IPI with rec10 PMID:31665745; IPI with hop1 PMID:31665745
- hcn1: enables, IPI with cut9 PMID:20924356
- tif301: enables, IPI with asc1 PMID:31285271
- asc1: enables, IPI with tif211 PMID:31285271; IPI with tif301 PMID:31285271
- rpn502: enables, IPI with int6 PMID:12553909; IPI with rpn7 PMID:17761670
- snr1: enables, IPI with sty1 PMID:23695164
- eme1: enables, IPI with mus81 PMID:11719193
- scm3: enables, IPI with cnp1 PMID:19217404; IPI with mis18 PMID:19217404
- rad3: enables, IPI with rad26 PMID:10559981; IPI with crb2 PMID:14739927
- mms1 (E3 ubiquitin ligase complex subunit Mms1): enables, IPI with mus7 PMID:19819763
- sin1: enables, IPI with sty1 PMID:10428959; IPI with sty1 PMID:31477575
- cut23: enables, IPI with plo1 PMID:11777938; IPI with plo1 PMID:12615979
- isa1 (Fe-sulfur protein Isa1): enables, IPI with isa1 PMID:11941510; IPI with grx5 PMID:20085751
- slm9: enables, IPI with hip1 PMID:15121850; IPI with hip1 PMID:16428807; IPI with hip3 PMID:16428807
- arb1: enables, IPI with ago1 PMID:17310250; IPI with ago1 PMID:25730778
- naa15: enables, IPI with naa10 PMID:23912279
- nak1: enables, IPI with sog2 PMID:23649273
- dom34: enables, IPI with UniProtKB:O74774 PMID:20890290
- orc2 (origin recognition complex subunit Orc2): enables, IPI with UniProtKB:P04551 PMID:8552194
- ctr1: enables, IPI with UniProtKB:O13799 PMID:24210919
- spt4: enables, IPI with spt5 PMID:19460865
- cwf5: enables, IPI with cdc5 (occurs in spliceosomal complex) PMID:10409726; IPI with cdc5 (occurs in spliceosomal complex) PMID:11884590
- mus7: enables, IPI with mms1 PMID:19819763
- pof10: enables, IPI with skp1 PMID:11820777; IPI with pof10 PMID:15147268; IPI with skp1 PMID:15147268; IPI with skp1 PMID:17016471
- mip1: enables, IPI with mei2 PMID:10648609
- rho1: enables, IPI with pck2 PMID:10651902
- sap145: enables, IPI with prp11 PMID:22064476
- anp1: enables, IPI with mnn9 PMID:32650974
- bis1: enables, IPI with ish1 (occurs in nuclear envelope) PMID:11751918
- cyr1: enables, IPI with cap1 PMID:1550959; IPI with gpa2 PMID:15831585; IPI with git1 PMID:16489217
- nur1: enables, IPI with lem2 PMID:27451393
- cwp1: enables, IPI with cwg2 PMID:9781874
- tif224: enables, IPI with tif211 PMID:26901872; IPI with tif223 PMID:26901872
- rti1: enables, IPI with rad51 PMID:11560889; IPI with rad51 PMID:14551247
- sap1: enables, IPI with sap1 PMID:10884352
- cdc27: enables, IPI with cdc1 PMID:10698951; IPI with pcn1 PMID:10698951
- tel1: enables, IPI with tel1 PMID:27229179
- cyp1: enables, IPI with prp45 PMID:11690648
- tel2: enables, IPI with tor1 PMID:18076573; IPI with tor2 PMID:18076573
- skb5: enables, IPI with shk1 PMID:10593886
- pop1: enables, IPI with pop2 PMID:10209119; IPI with cdc18 PMID:10209119; IPI with pop2 PMID:12167173; IPI with skp1 PMID:12167173; 5 more
- hht1: enables, IPI with spt16 PMID:18579787; IPI with swi6 PMID:29136238
- tup11: enables, IPI with pct1 PMID:12637515
- git3: enables, IPI with gpa2 PMID:20139237
- set7: enables, IPI with set7 PMID:30773398
- ark1: enables, IPI with pic1 PMID:11950927; IPI with clp1 PMID:15525536; IPI with klp9 (happens during mitotic anaphase B) PMID:28178520
- fip1: enables, IPI with fio1 PMID:10593913
- lsm5: enables, IPI with lsm6 PMID:22615807; IPI with lsm7 PMID:22615807
- ase1: enables, IPI with peg1 (occurs in mitotic spindle midzone) PMID:18061564; IPI with klp9 (happens during mitotic anaphase) PMID:19686686; IPI with klp9 (happens during mitotic anaphase; part of mitotic spindle elongation (spindle phase three)) PMID:19686686
- pcr1: enables, IPI with atf1 PMID:7958849; IPI with atf1 PMID:9135083
- spo13: enables, IPI with spo2 PMID:18367542
- tea4: enables, IPI with for3 PMID:15809031; IPI with tea1 (occurs in cell tip; occurs in microtubule) PMID:15809031; IPI with tea1 PMID:15936270; IPI with tea1 (part of establishment or maintenance of cell polarity regulating cell shape) PMID:15936270; 10 more
- arb2: enables, IPI with ago1 PMID:17310250; IPI with ago1 PMID:25730778
- pcm1: enables, IPI with UniProtKB:O74627 PMID:17332744; IPI with pch1 PMID:22508988; IPI with cdk9 PMID:22508988
- not1: enables, IPI with not3 PMID:26804377
- rga8: enables, IPI with rga8 PMID:14506270
- pap1: enables, IPI with imp1 PMID:15937127; IPI with cut15 PMID:15937127; IPI with prr1 (happens during cellular response to oxidative stress) PMID:22344694; IPI with oxs1 PMID:27664222; 2 more
- hta2: enables, IPI with brc1 PMID:20094029; IPI with UniProtKB:Q15003 PMID:21633354; IPI with cnd2 PMID:21633354
- asf1: enables, IPI with pcf2 PMID:18334479; IPI with hip1 PMID:18334479
- amk2: enables, IPI with cbs2 PMID:17289942; IPI with ssp2 PMID:17289942
- rrp6 (exosome 3'-5' exoribonuclease subunit Rrp6): enables, IPI with pab2 PMID:20129053
- toc1: enables, IPI with tor2 PMID:18076573
- pek1: enables, IPI with mkh1 PMID:10591634; IPI with pmk1 PMID:10591634
- pxd1 (protein Pdx1): enables, IPI with cdc24 PMID:25203555; IPI with dna2 PMID:25203555; IPI with rad16 PMID:25203555
- bir1: enables, IPI with sgo2 (part of mitotic sister chromatid biorientation) PMID:20739936; IPI with sgo2 PMID:20739936
- fcp1: enables, IPI with rpb4 PMID:11839823
- ulp2: enables, IPI with tif471 PMID:24818994
- spb70: enables, IPI with pol1 (occurs in alpha DNA polymerase:primase complex) PMID:14766746
- ppc89: enables, IPI with ppc89 PMID:16775007; IPI with sid4 PMID:16775007; IPI with pcp1 PMID:38985524
- rpb1: enables, IPI with sty1 (happens during cellular response to oxidative stress) PMID:33410907
- spc7: enables, IPI with mal3 PMID:15371542; IPI with dis2 (part of deactivation of mitotic spindle assembly checkpoint) PMID:21664573
- hus5: enables, IPI with rad60 PMID:19363481; IPI with rad51 PMID:8610150
- cdc10: enables, IPI with res2 (part of transcription by RNA polymerase II; part of regulation of mitotic cell cycle) PMID:11781565; IPI with res2 PMID:11781565; IPI with pol5 PMID:16816948; IPI with UniProtKB:P40923 PMID:21132016; 4 more
- ubc14: enables, IPI with uba1 PMID:23416107
- sim3: enables, IPI with cnp1 PMID:29194511
- cdc14: enables, IPI with sid1 PMID:10775265
- blt1 (ubiquitin domain-like protein Blt1): enables, IPI with cdc15 PMID:19474789; IPI with cdc15 PMID:24790095
- ten1: enables, IPI with stn1 PMID:17715303
- moc3: enables, IPI with zfs1 PMID:16273369; IPI with gus1 PMID:19502729; IPI with mse1 PMID:19502729
- rna15: enables, IPI with mmi1 PMID:20512112
- nbs1: enables, IPI with mre11 PMID:12944481; IPI with mre11 PMID:12944482; IPI with mre11 PMID:18854158; IPI with ctp1 PMID:19804755; 6 more
- hsk1 (Dbf4(Dfp1)-dependent protein kinase Hsk1): enables, IPI with dfp1 PMID:10409743; IPI with cdc23 PMID:12604790; IPI with dfp1 PMID:12604790; IPI with mcm2 PMID:12604790; 1 more
- int6: enables, IPI with rpn501 PMID:12553909; IPI with scd1 PMID:12553909; IPI with rpn502 PMID:12553909
- sws1 (SWIM domain-containing Srs2-interacting protein 1): enables, IPI with rdl1 PMID:16710300; IPI with rlp1 PMID:16710300; IPI with srs2 PMID:16710300
- dis2: enables, IPI with klp6 PMID:21664573; IPI with klp5 PMID:21664573; IPI with spc7 PMID:21664573; IPI with tea4 PMID:21703453; 8 more
- ape2: enables, IPI with nbr1 PMID:26365378
- ers1: enables, IPI with hrr1 PMID:22474355; IPI with swi6 PMID:22474355
- mcm6: enables, IPI with pol1 (happens during mitotic S phase) PMID:11344166; IPI with sld3 (happens during mitotic S phase) PMID:12006645; IPI with sld3 (happens during traversing start control point of mitotic cell cycle) PMID:12006645; IPI with UniProtKB:O94450 PMID:22036784
- atb2: enables, IPI with mal3 PMID:22500803; IPI with mal3 PMID:29235477; IPI with cut7 PMID:30659798
- raf1 (CLRC ubiquitin ligase complex WD repeat subunit Raf1/Dos1): enables, IPI with rik1 PMID:16024659; IPI with rik1 PMID:16040243; IPI with lid2 PMID:18957202; IPI with UniProtKB:O94276 PMID:20211136; 2 more
- spo6: enables, IPI with spo4 PMID:11739743
- tbc1: enables, IPI with alp41 PMID:23576550
- cid13: enables, IPI with pabp PMID:12062100
- rpt2: enables, IPI with sum1 PMID:12006658; IPI with rpn10 PMID:12615927; IPI with rhp23 PMID:12615927; IPI with mts4 PMID:9325304
- cwf12 (protein Cwf12): enables, IPI with cdc5 (occurs in spliceosomal complex) PMID:11884590
- ubp4: enables, IPI with sfp47 PMID:20838651
- cnd3: enables, IPI with cnd2 PMID:12000964; IPI with cnd2 PMID:28988770
- mcm2: enables, IPI with hsk1 PMID:12604790
- spd1: enables, IPI with suc22 PMID:12695334; IPI with cdc22 PMID:16317005; IPI with cdc22 (part of dCDP biosynthetic process) PMID:16317005
- spt5: enables, IPI with spt4 PMID:19460865
- mdm12: enables, IPI with emr1 PMID:33483504
- its3: enables, IPI with opy1 PMID:33172987
- sum1: enables, IPI with rpt2 PMID:12006658
- mhf1 (protein mhf1): enables, IPI with mhf2 PMID:28977643; EXP PMID:36537249
- trr1: enables, IPI with trx1 PMID:17409354
- stn1: enables, IPI with ten1 PMID:17715303
- rec10: enables, IPI with rec11 PMID:25579976; IPI with rec11 (part of linear element assembly) PMID:25579976; IPI with rec15 PMID:31665745; IPI with hop1 PMID:31665745
- pab2: enables, IPI with rrp6 PMID:20129053; IPI with mmi1 PMID:20512112; IPI with UniProtKB:Q9USP9 PMID:24210919
- cti1: enables, IPI with cut3 PMID:15148393
- apc14: enables, IPI with apc15 PMID:12477395; IPI with cut9 PMID:12477395
- eaf1: enables, IPI with ell1 PMID:29032152; IPI with ell1 PMID:29043956
- pik1: enables, IPI with ncs1 PMID:21288895; IPI with cam2 PMID:21693583
- cul1: enables, IPI with pof3 PMID:11809834; IPI with pop2 PMID:12167173; IPI with skp1 PMID:12167173; IPI with skp1 PMID:15147268; 3 more
- sad1: enables, IPI with get2 PMID:14655046; IPI with ufe1 PMID:14655046; IPI with kms1 PMID:14655046; IPI with kms1 PMID:16111942; 4 more
- pof4: enables, IPI with skp1 PMID:15147268
- rpc17: enables, IPI with rpc25 PMID:21714024
- dfp1: enables, IPI with hsk1 PMID:10409743; IPI with cdc23 PMID:12604790; IPI with hsk1 PMID:12604790; IPI with swi6 PMID:14625560; 1 more
- git1: enables, IPI with cyr1 PMID:16489217
- pof6: enables, IPI with skp1 PMID:12511573; IPI with skp1 PMID:15147268; IPI with skp1 PMID:17016471; IPI with sip1 PMID:19243310
- tif225: enables, IPI with tif222 PMID:26901872; IPI with tif223 PMID:26901872; IPI with tif211 PMID:27627185
- mes1: enables, IPI with slp1 PMID:15791259; IPI with slp1 PMID:18331722; IPI with slp1 PMID:21389117; IPI with mfr1 PMID:21389117
- nse5 (Smc5-6 complex non-SMC subunit Nse5): enables, IPI with nse6 PMID:16478984; IPI with smc5 PMID:16478984; IPI with smc6 PMID:16478984; IPI with smc5 PMID:17005570; 3 more
- sim4: enables, IPI with mis6 (occurs in kinetochore) PMID:12719471
- lsm6: enables, IPI with lsm5 PMID:22615807; IPI with lsm7 PMID:22615807
- pph3 (serine/threonine protein phosphatase): enables, IPI with wpl1 PMID:28438891
- med8: enables, IPI with rpb4 PMID:19720063; IPI with srb6 PMID:23123849
- edc1: enables, IPI with dcp2 PMID:22085934; IPI with dcp2 PMID:27183195; IPI with dcp1 PMID:27183195
- cul4: enables, IPI with rik1 PMID:16024659; IPI with clr4 PMID:16127433; IPI with rik1 PMID:16127433
- rps23 (40S ribosomal protein uS12): enables, IPI with ofd1 PMID:29083304; IPI with nro1 PMID:29083304
- ekc1: enables, IPI with ppe1 PMID:12773390
- mse1: enables, IPI with moc3 PMID:19502729
- nap1: enables, IPI with hrp3 PMID:17510629; IPI with hrp1 PMID:17510629
- pol5: enables, IPI with cdc10 PMID:16816948
- mob2: enables, IPI with orb6 PMID:12456722
- naa10: enables, IPI with naa15 PMID:23912279; IPI with UniProtKB:O74985 PMID:23912279
- brc1: enables, IPI with hta2 PMID:20094029; IPI with hta1 PMID:20094029
- dnt1: enables, IPI with dma1 (happens during mitotic metaphase) PMID:22809626; IPI with dma1 (happens during mitotic anaphase) PMID:22809626
- fep1: enables, IPI with fep1 PMID:15866870; IPI with grx4 PMID:21531205; IPI with fra2 PMID:24897379; IPI with fra2 (happens during cellular response to iron ion starvation) PMID:24897379; 2 more
- git11: enables, IPI with git5 PMID:11238401
- chk1: enables, IPI with crb2 PMID:14739927; IPI with crb2 PMID:15229228; IPI with rfp1 PMID:17502373; IPI with crb2 PMID:22792081; 3 more
- mug5 (protein mug5): enables, IPI with ssm4 PMID:25736293; IPI with arp1 PMID:25736293
- yox1: enables, IPI with cdc10 PMID:21132016
- spa2 (GTPase-activating protein): enables, IPI with cdc15 PMID:25428987
- pcf11: enables, IPI with seb1 PMID:28367989
- hhf1: enables, IPI with spt16 PMID:18579787; IPI with mis16 PMID:31371524
- prw1: enables, IPI with pst2 (occurs in nucleus) PMID:12773392
- pof3: enables, IPI with cul1 PMID:11809834; IPI with skp1 PMID:15147268; IPI with mcl1 PMID:16997270; IPI with skp1 PMID:16997270
- los1: enables, IPI with UniProtKB:P32835 PMID:19680239
- pdc1 (protein pdc1): enables, IPI with pdc1 PMID:23319050
- erg11: enables, IPI with dap1 PMID:17276356
- wsp1: enables, IPI with UniProtKB:Q9P6R1 PMID:12939254; IPI with myo1 PMID:12939254; IPI with UniProtKB:Q9P6R1 PMID:16087707; IPI with myo1 PMID:16087707
- mts4: enables, IPI with rhp23 PMID:12615927; IPI with cut8 PMID:16096059; IPI with rpt2 PMID:9325304
- cwf2: enables, IPI with cdc5 (occurs in spliceosomal complex) PMID:10409726; IPI with cdc5 (occurs in spliceosomal complex) PMID:11884590; IPI with cdc5 (occurs in spliceosomal complex) PMID:20462492; IPI with cdc5 (occurs in spliceosomal complex) PMID:21386897
- smn1: enables, IPI with UniProtKB:P0CU08 PMID:26092730
- exo70: enables, IPI with sec10 PMID:11854409; IPI with sec6 PMID:11854409; IPI with sec8 PMID:11854409
- lsm4: enables, IPI with lsm4 PMID:22615807
- srb6: enables, IPI with med18 PMID:23123849; IPI with med11 PMID:23123849; IPI with med8 PMID:23123849
- mpa1: enables, IPI with ppr10 PMID:28334955
- fbh1: enables, IPI with skp1 PMID:15147268; IPI with skp1 PMID:25165823
- erh1: enables, IPI with mmi1 PMID:26942678; IPI with mmi1 PMID:30651569; IPI with UniProtKB:G2TRN4 PMID:31974447; IPI with mei2 PMID:35512546
- prp11 (ATP-dependent RNA helicase Prp11): enables, IPI with rsd1 PMID:22064476; IPI with sap145 PMID:22064476; IPI with prp10 PMID:22064476; IPI with sap49 PMID:22064476; 1 more
- vma2: enables, IPI with bhd1 PMID:34805795
- rpb6: enables, IPI with tfs1 PMID:10648612
- mis6: enables, IPI with cnp1 (part of CENP-A containing chromatin assembly) PMID:10864871; IPI with sim4 (occurs in kinetochore) PMID:12719471
- msd1: enables, IPI with pkl1 PMID:25987607; IPI with wdr8 PMID:25987607; IPI with alp4 PMID:25987607
- cdc11: enables, IPI with pab1 PMID:20876564
- pof11: enables, IPI with skp1 PMID:15147268
- rad57: enables, IPI with rad55 PMID:11560889; IPI with rlp1 PMID:15336631; IPI with sfr1 PMID:32204793; IPI with swi5 PMID:32204793
- mal3: enables, IPI with mal3 PMID:11102508; IPI with moe1 PMID:11102508; IPI with tea2 PMID:15177031; IPI with spc7 PMID:15371542; 15 more
- cwf10: enables, IPI with cdc5 (occurs in spliceosomal complex) PMID:10409726; IPI with cdc5 (occurs in spliceosomal complex) PMID:11884590; IPI with UniProtKB:O42975 PMID:24210919
- klp9: enables, IPI with ase1 (happens during mitotic anaphase; part of mitotic spindle elongation (spindle phase three)) PMID:19686686; IPI with ase1 (happens during mitotic anaphase) PMID:19686686; IPI with ark1 (happens during mitotic anaphase B) PMID:28178520
- klp2: enables, IPI with klp2 PMID:19430466; IPI with mal3 PMID:23087209; IPI with mal3 (part of mitotic spindle elongation) PMID:23087209
- rsp1: enables, IPI with mto1 PMID:30427751
- mpr1: enables, IPI with mcs4 PMID:10940030; IPI with mcs4 PMID:17559414
- mis12 (MIS12/MIND complex Mis12): enables, IPI with mal2 PMID:12242294; IPI with cnp1 PMID:12773390; IPI with cnp1 PMID:17627824
- ctp1: enables, IPI with nbs1 PMID:19804755; IPI with nbs1 PMID:19804756; IPI with nbs1 PMID:33836577
- ngg1: enables, IPI with klp3 PMID:12132578
- klp3: enables, IPI with ngg1 PMID:12132578
- dis1: enables, IPI with ndc80 PMID:21256022; IPI with mal3 PMID:27872152
- hrd1: enables, IPI with sre1 PMID:19520858
- fio1: enables, IPI with fip1 PMID:10593913
- swi3: enables, IPI with swi1 PMID:15367656; IPI with swi1 PMID:15509785; IPI with swi1 PMID:22952839
- med11: enables, IPI with srb6 PMID:23123849; IPI with srb4 PMID:23123849
- opy1 (protein opy1): enables, IPI with its3 PMID:33172987
- tma19: enables, IPI with tef5 PMID:25635048
- rad4 (BRCT domain protein Rad4): enables, IPI with crb2 PMID:14739927; IPI with rad9 (has input PR:000049982) PMID:15155581; IPI with crb2 PMID:15229228; IPI with cdc23 PMID:21945095; 2 more
- ppk11: enables, IPI with pmo25 PMID:20826805
- tea1: enables, IPI with tea4 (occurs in cell tip; occurs in microtubule) PMID:15809031; IPI with tip1 PMID:15809031; IPI with win1 PMID:15936270; IPI with tea4 PMID:15936270; 5 more
- act1: enables, IPI with rng2 PMID:19713940; IPI with cdc12 PMID:24115772
- mdm10 (Mdm10/Mdm12/Mmm1 complex subunit Mdm10): enables, IPI with pol1 PMID:14766746
- rpf2: enables, IPI with rrs1 PMID:26122634
- slx8: enables, IPI with rfp1 PMID:17762864; IPI with rfp2 PMID:17762864; IPI with rfp1 PMID:17762865; IPI with rfp2 PMID:17762865; 1 more
- mto2: enables, IPI with UniProtKB:O13670 PMID:15659644; IPI with mto1 PMID:15800064; IPI with UniProtKB:O13670 PMID:15800064; IPI with mto1 PMID:19001497
- ctr4: enables, IPI with ctr5 PMID:11274192
- poz1: enables, IPI with rap1 PMID:22959349; IPI with tpz1 PMID:24013504; IPI with tpz1 PMID:25330395; IPI with tpz1 PMID:29149597; 1 more
- ctr5 (Cu transporter complex subunit Ctr5): enables, IPI with ctr4 PMID:11274192
- rbd2: enables, IPI with cdc48 PMID:27655872
- clg1: enables, IPI with pef1 PMID:23874875
- hsp16: enables, IPI with hsp16 PMID:23273429
- prp17 (Prp19 complex WD repeat protein Prp17): enables, IPI with prp19 PMID:21386897
- prp45: enables, IPI with cyp1 PMID:11690648; IPI with UniProtKB:P87051 PMID:11690648; IPI with cdc5 (occurs in spliceosomal complex) PMID:11884590
- sec10: enables, IPI with exo70 PMID:11854409; IPI with sec6 PMID:11854409; IPI with sec8 PMID:11854409
- tif222: enables, IPI with tif211 PMID:26901872; IPI with tif225 PMID:26901872
- vps20: enables, IPI with plo1 PMID:25356547
- swd22: enables, IPI with ppn1 PMID:33711009
- snu66: enables, IPI with hub1 PMID:15620657
- rpb7: enables, IPI with rpb4 PMID:10523639; IPI with seb1 PMID:12907709
- rad1: enables, IPI with hus1 PMID:10648611; IPI with myh1 PMID:15533944; IPI with hus1 PMID:9524127
- cut9: enables, IPI with apc14 PMID:12477395; IPI with apc15 PMID:12477395; IPI with rpn10 PMID:12615927; IPI with rhp23 PMID:12615927; 2 more
- swi6: enables, IPI with swi6 PMID:10801440; IPI with dfp1 PMID:14625560; IPI with hsk1 PMID:14625560; IPI with sgo1 PMID:18716626; 7 more
- sid4: enables, IPI with dma1 PMID:12479804; IPI with ppc89 PMID:16775007; IPI with dma1 PMID:22809626; IPI with dma1 PMID:29975113
- mal2: enables, IPI with mis12 PMID:12242294
- ubc13: enables, IPI with uba1 PMID:23416107
- smc5: enables, IPI with rad60 PMID:12897162; IPI with nse2 PMID:12966087; IPI with nse1 PMID:12966087; IPI with smc6 (occurs in Smc5-Smc6 complex) PMID:12966087; 23 more
- sup35: enables, IPI with erf1 PMID:15099522; IPI with erf1 PMID:9701287
- spo4: enables, IPI with spo6 PMID:11739743
- hta1: enables, IPI with UniProtKB:Q10337 PMID:20094029; IPI with mdb1 PMID:24806815
- ely5: enables, IPI with nup37 PMID:22955883; IPI with nup120 PMID:22955883
- rad24: enables, IPI with cdc25 PMID:10523629; IPI with mei2 PMID:10788621; IPI with mei2 PMID:11818066; IPI with clp1 PMID:16085489; 3 more
- ste4: enables, IPI with ste4 PMID:12171939; IPI with byr2 PMID:12171939; IPI with ste4 PMID:8816472; IPI with byr2 PMID:8816472; 1 more
- imp2: enables, IPI with imp2 PMID:26776521
- rib4 (6,7-dimethyl-8-ribityllumazine synthase): enables, IPI with rib4 PMID:12083520
- ppn1 (cleavage and polyadenylation specificity factor complex-associated protein): enables, IPI with swd22 PMID:33711009; IPI with dis2 PMID:33711009
- sip1 (Pof6-interacting protein Sip1 AP-1 accessory protein): enables, IPI with skp1 PMID:19243310; IPI with pof6 PMID:19243310
